Organism: Homo sapiens
Source: Probes & Drugs

Targets (35):
- ADORA1 (adenosine A1 receptor): biochemical pActivity 5.79
- ADORA2A (adenosine A2a receptor): biochemical pActivity 5.19
- CDK5 (cyclin dependent kinase 5): biochemical pActivity 4.72
- DPP4 (dipeptidyl peptidase 4): biochemical pActivity 6.31
- FLT3 (fms related receptor tyrosine kinase 3): biochemical pActivity 6.5; cellular pActivity 6.41
- GABRA1 (gamma-aminobutyric acid type A receptor subunit alpha1): biochemical pActivity 6.0
- GABRA2 (gamma-aminobutyric acid type A receptor subunit alpha2): biochemical pActivity 6.0
- GABRA3 (gamma-aminobutyric acid type A receptor subunit alpha3): biochemical pActivity 6.0
- GABRA4 (gamma-aminobutyric acid type A receptor subunit alpha4): biochemical pActivity 6.0
- GABRA5 (gamma-aminobutyric acid type A receptor subunit alpha5): biochemical pActivity 6.0
- GABRA6 (gamma-aminobutyric acid type A receptor subunit alpha6): biochemical pActivity 6.0
- GABRB1 (gamma-aminobutyric acid type A receptor subunit beta1): biochemical pActivity 6.0
- GABRB2 (gamma-aminobutyric acid type A receptor subunit beta2): biochemical pActivity 6.0
- GABRB3 (gamma-aminobutyric acid type A receptor subunit beta3): biochemical pActivity 6.0
- GABRD (gamma-aminobutyric acid type A receptor subunit delta): biochemical pActivity 6.0
- GABRE (gamma-aminobutyric acid type A receptor subunit epsilon): biochemical pActivity 6.0
- GABRG1 (gamma-aminobutyric acid type A receptor subunit gamma1): biochemical pActivity 6.0
- GABRG2 (gamma-aminobutyric acid type A receptor subunit gamma2): biochemical pActivity 6.0
- GABRG3 (gamma-aminobutyric acid type A receptor subunit gamma3): biochemical pActivity 6.0
- GABRP (gamma-aminobutyric acid type A receptor subunit pi): biochemical pActivity 6.0
- GABRQ (gamma-aminobutyric acid type A receptor subunit theta): biochemical pActivity 6.0
- GFER (growth factor, augmenter of liver regeneration): biochemical pActivity 6.24
- KMT2A (lysine methyltransferase 2A): biochemical pActivity 4.5
- MAPK10 (mitogen-activated protein kinase 10): biochemical pActivity 4.46
- MAPK14 (mitogen-activated protein kinase 14): biochemical pActivity 4.73
- MAPT (microtubule associated protein tau): biochemical pActivity 4.7
- MEN1 (menin 1): biochemical pActivity 4.5
- MKNK1 (MAPK interacting serine/threonine kinase 1): cellular pActivity 5.92
- MKNK2 (MAPK interacting serine/threonine kinase 2): biochemical pActivity 6.6
- NPC1 (NPC intracellular cholesterol transporter 1): biochemical pActivity 5.35
- PIM1 (Pim-1 proto-oncogene, serine/threonine kinase): biochemical pActivity 5.57
- POLB (DNA polymerase beta): biochemical pActivity 4.05
- PPARG (peroxisome proliferator activated receptor gamma): cellular pActivity 5.14
- RAB9A (RAB9A, member RAS oncogene family): biochemical pActivity 5.5
- RORC (RAR related orphan receptor C): biochemical pActivity 4.45

Compound: HISPIDULIN
